Perry syndrome
Homo sapiens, DISEASES (Jensen lab), knowledge channel; confidence from 1 to 5

A syndrome characterized by parkinsonism, hypoventilation, depression, and weight loss and that has material basis in heterozygous mutation in the DCTN1 gene on chromosome 2p13.

Identifier: DOID:0060486
Synonyms: parkinsonism with alveolar hypoventilation and mental depression
Parent terms: is a autosomal dominant disease; is a Parkinsonism; is a syndrome; is a Hypoventilation

Genes annotated directly (1):
- DCTN1 (dynactin subunit 1): confidence 5, MedlinePlus
